Phenotype: paraxial mesodermal cell differentiation
Species: Danio rerio
Database: ZFIN single-gene phenotypes, by affected structure or process
Description: The process in which a relatively unspecialized cell acquires the specialized features of a paraxial mesoderm cell.
Identifier: GO:0048342
Parent terms: is a mesodermal cell differentiation; part of paraxial mesoderm formation
Aspect: biological process

Genes whose perturbation gives this phenotype (2):
- msgn1 (mesogenin 1): (process quality) WT + MO1-msgn1 ZDB-PUB-121205-42; (decreased process quality) WT + MO1-msgn1 ZDB-PUB-121205-42
- snai1a (snail family zinc finger 1a): (process quality) WT + MO2-snai1a ZDB-PUB-121205-42
